# necrosis

Organism: Homo sapiens
Source: Harmonizome dataset GeneRIF Biological Term Annotations
Set type: biological term
Association: gene-biological term associations from literature-supported statements describing functions of genes
Measurement: association by literature curation

Genes (470):
IDO1, F2, TICAM1, MAPK14, DIABLO, RIPK1, EGR1, LTA, SREBF2, OLR1, TNFSF10, FDFT1, ICAM1, NPPA, CD209, HSPB2, TNFSF13B, MIR23B, GLRX, NOD2, RELA, IRAK2, IL32, CA9, DUOX2,
ABCC8, SLC6A19, IL12A, PF4, BIRC2, MTDH, SIRT3, CPNE1, TNFRSF1A, SIRT2, MIF, PACS2, TLR5, ALB, IL23A, MMP12, PSEN1, CST3, S100B, E2F1, DICER1, IGFL1, TYRO3, TNFRSF14, CEBPB,
EHMT2, CXCL2, NOS2, TNFRSF18, SMPD3, ALKBH7, DDIT3, MERTK, RPS6KA3, NPPB, SLC31A1, TEC, EPO, HGF, SNAP23, ERAP1, PGAM5, IL15RA, HAS2, IL17D, MYC, CCND1, TRIM37, TGM2, HTT,
DEFA5, ZFAND6, TRAP1, PGR, IRF7, PTPRZ1, CLEC9A, TNFRSF11B, NRTN, PTGS2, RLN2, SLC40A1, EGFR, ABCB11, TNFSF9, LEP, KRAS, MSR1, TXNIP, F5, CYLD, CRP, TNFRSF10A, SLC38A2, KRT19,
IL1RN, MIR27B, CALCA, ADAM10, CD226, SLC15A1, PYCARD, ACE, HSPA4, BCL2L1, EBF2, ECPAS, IL12B, RYBP, APOE, MIR125A, MLKL, TGFA, HDAC2, GBP1, NFE2L2, IL13, PDGFB, OTUB1, EEF1A1,
CDKN1B, VAMP3, MCM3AP, IGFBP4, ARFGEF2, HDAC1, FASLG, TRAF3, MMP3, PAEP, CXCR4, SP1, XPO1, TRPV1, MMP2, MMP17, CAMK2A, SDC2, PELI1, SP4, TLR7, MIR125B1, LRP1, BTK, TNFRSF9,
TLR4, TIMP3, GSK3B, EDN1, GDNF, ECRG4, IKBKG, NCR3, MMP9, DAPK1, MAFF, IGFLR1, TERT, CCND3, SELE, TP53, EPHB2, TRPC3, SFPQ, TNFSF12, MAPK3, TNFRSF25, MAPKAPK2, KDR, TNFSF15,
SRA1, SLC38A4, SLC38A1, VEGFA, IL1A, LITAF, CSF3, GBP5, TAB2, ADAM17, XIAP, APP, MAPK1, CASP8AP2, LPL, HK2, CD40, TRAF2, TRAF1, PPM1B, LAMP2, TNFAIP6, KISS1R, TNFRSF10D, F3,
FTH1, PPID, TNFRSF17, DIO2, CNR2, CDH11, CDKN2A, EDA, SELP, BAX, TRADD, ITGB3, STAT3, RACK1, PROCR, TRAF6, KRT10, BSG, APLN, CEACAM5, IRF3, CDKN1A, RAC1, ITGAV, CXCL8,
SOD1, CCN2, IRF1, BCL2A1, PECAM1, CCL20, NAMPT, PTK2B, TSLP, DLX2, PPARG, NGFR, LIPC, DUSP2, NRG1, S100A10, SELL, SAA1, FNDC5, TNFAIP8, ZFP36, SNCA, TXNDC17, IFNB1, CASP1,
TRAF5, CX3CL1, LIF, MGMT, PPP1CA, IL2, MAP4K4, SERPINF1, ITGA1, CLU, HNRNPM, PRL, MAPK7, TNF, JUN, CARD11, MAPK8, MIR146A, CCL5, SERPINE1, FASN, HLA-DRB1, CD63, LTBP1, SMPD1,
ANXA1, IL6ST, ITGA5, MCAM, AKT1, SNAI1, SIRT6, ITGA4, IGF1, DMD, UCN, MSH3, FABP3, SIRT1, HSPD1, CYP1B1, IL24, HLA-B, IL10, DEFT1P2, IL6, SOD2, IRAK4, BIRC3, NMRAL1,
FAS, NFATC2, NLRP7, FCGR3A, SOD3, TNFSF11, PELI2, TLR3, MBL2, AGT, AGER, SFTPA1, BID, TRAIP, CTF1, HLA-DRB3, SKP2, PEA15, AXL, SHBG, SERPINA1, LIPH, PPARA, STAT1, MIR19A,
PTPRJ, PROC, AMBP, HDAC3, CASP8, SPPL2B, NCSTN, SPHK1, MUC5AC, CASP3, AIFM1, BAP1, VDR, MIR155, SLC9A8, HMGB1, IL1B, IRS2, NCF1C, ITGB1, CYP3A4, CREBBP, CD274, L1CAM, NELFE,
SLC6A6, C1QTNF12, NFKB1, CASP10, IFNG, MRPS12, PTP4A3, TLR9, RB1, CRH, NR3C1, GCG, HLA-A, PARP1, B2M, BCL2L11, ARF6, IL15, IKBKB, APOL1, NRAS, CEBPE, CX3CR1, CD47, MKI67,
TGFBR1, SIRPG, CYBA, TNFRSF12A, FGF2, MYCN, VEGFC, VCAM1, SLC9A3, TFRC, TUBA1B, NGF, POMC, CD163, APOBEC3G, IL27, KIT, RIPK3, DNASE1, NUCB2, AHR, STAT4, CFLAR, RETN, PIGR,
TNFAIP3, SDC4, GRN, TGFB1, EPHX2, HSPB1, TLR2, NONO, TIMP2, NFKBIA, TLR8, NFATC4, SREBF1, CD44, CD40LG, NR2F1, ATF3, SAA2, IL6R, ICOSLG, BCL2, SMURF1, CHRNA4, CXCL10, KISS1,
HIF1A, ABCB1, F2RL1, IFNL3, TNFRSF10B, TRAF4, IL17A, MAP3K1, MMP1, NOS3, CACNA1C, TNFRSF11A, F2R, CD83, S100A6, EGLN3, TSPAN12, SLC25A19, CCR6, ERBB2, MADD, SPINT2, C1QTNF7, HMOX1, IL4,
MUC1, DDX39B, FADD, CHUK, TNFRSF1B, COL2A1, EIF2AK2, USP4, NLRP3, MAPK11, TOP1, RGS7, PTEN, MAP3K7, SP3, BMP2, ADIPOQ, TAB3, CTSD, BMP6
